Set: SALL4
Species: Homo sapiens
Database: Harmonizome dataset ChEA Transcription Factor Targets
Description: spalt-like transcription factor 4. The protein encoded by this gene may be a zinc finger transcription factor. Defects in this gene are a cause of Duane-radial ray syndrome (DRRS). [provided by RefSeq, Jul 2008] (NCBI Entrez Gene Database, 57167)
Link: http://www.ncbi.nlm.nih.gov/gene/57167
Set type: transcription factor
Association: target gene-transcription factor associations from low-throughput or high-throughput transcription factor functional studies
Measurement: association by data aggregation

Genes (2805):
A2M, AAAS, AAK1, AARD, AASDH, ABCA13, ABCA3, ABCB11, ABCC5, ABCC9, ABCD3, ABCE1, ABCF2, ABCG8, ABHD16A, ABHD17B, ABHD17C, ABHD2, ABHD4, ABHD5, ABI3BP, ABL1, ABT1, ABTB3, ACBD3,
ACBD6, ACER2, ACIN1, ACO2, ACOT7, ACP1, ACP6, ACSL5, ACSM6, ACTG2, ACTL9, ACTN4, ACTR6, ACVR1, ACVR2A, ACYP1, ADAM19, ADAM9, ADAMTS18, ADAMTSL1, ADAP2, ADD1, ADGRA2, ADGRG6, ADGRL4,
ADH7, ADIPOR2, ADNP2, ADO, ADORA3, ADPGK, ADPRH, ADPRHL1, ADRB3, ADRM1, AEBP2, AFF3, AFG3L2, AFP, AGFG1, AGK, AGO1, AGPAT1, AGPAT4, AGPAT5, AGPS, AGR3, AGTRAP, AHCTF1, AHCYL1,
AHDC1, AIF1, AIMP2, AJUBA, AKAP12, AKAP13, AKAP8L, AKIRIN2, AKR1B10, AKTIP, ALDH1A1, ALDH1L1, ALDH6A1, ALG2, ALOXE3, ALPK3, ALPL, AMBP, AMD1, AMOTL2, AMPH, ANAPC10, ANAPC7, ANGPT1, ANK1,
ANK2, ANK3, ANKFY1, ANKH, ANKHD1, ANKLE2, ANKRD1, ANKRD10, ANKRD34B, ANKRD37, ANKRD42, ANKRD6, ANKRD7, ANLN, ANP32A, ANXA11, AOPEP, AP1G1, AP1S1, AP3S1, APH1A, APLP2, APOBEC3B, APOC1, APOL6,
APTX, AQP11, AQP4, AQP8, AQP9, ARFGAP1, ARFGEF1, ARFIP2, ARGLU1, ARHGAP11A, ARHGAP12, ARHGAP17, ARHGAP18, ARHGAP28, ARHGAP35, ARHGAP5, ARHGAP9, ARHGDIB, ARHGEF18, ARHGEF4, ARHGEF40, ARHGEF9, ARID1A, ARID3A, ARID3B,
ARID5B, ARIH1, ARL14EP, ARL15, ARL6IP1, ARL6IP6, ARL8B, ARMC1, ARMC12, ARMC2, ARMC8, ARMCX1, ARNT, ARPP21, ARSA, ASAH1, ASB15, ASIC4, ASNS, ASPH, ASPM, ASPSCR1, ASTN1, ASXL1, ASXL2,
ATAT1, ATCAY, ATG13, ATG4C, ATM, ATOSB, ATP10D, ATP13A2, ATP2A2, ATP5MC2, ATP5MC3, ATP5ME, ATP6V0A1, ATP6V1C1, ATP6V1C2, ATP6V1G3, ATP6V1H, ATXN2, ATXN2L, ATXN7L1, ATXN7L2, AXIN2, AZI2, B2M, B3GNT5,
B3GNT7, B4GALNT3, B4GALT4, B4GALT5, B4GALT6, BAALC, BABAM2, BACH2, BAG2, BAG4, BAG6, BAIAP2L1, BASP1, BATF3, BAZ2B, BBS5, BBX, BCAM, BCAN, BCAR1, BCAR3, BCAT1, BCAT2, BCL10, BCL2,
BCL2L1, BCL6, BCL7B, BCLAF1, BCR, BDNF, BEND4, BEND5, BEND6, BEST4, BFSP2, BHLHE40, BICDL1, BIRC3, BLOC1S4, BLTP3B, BLVRB, BMAL1, BMF, BMI1, BMP2K, BMP4, BMPER, BNIP3, BNIP3L,
BOD1, BORCS6, BPIFA1, BPIFA3, BPIFC, BRCA1, BRD1, BRD2, BRD4, BRD8, BRINP1, BRIP1, BRWD1, BSDC1, BTBD3, BTC, BTG2, BTN2A2, BTN3A3, BUB1, BYSL, C10orf120, C11ORF48, C11orf52, C11orf58,
C14orf119, C14orf39, C1GALT1, C1orf159, C1orf162, C1orf21, C1orf35, C1orf74, C1S, C2, C22orf15, C2orf66, C3AR1, C6orf136, C7orf25, C9, C9orf152, C9orf78, CA2, CA3, CA4, CA5B, CA8, CABLES2, CABP1,
CABP5, CABYR, CACNA1D, CACNA2D1, CACNB2, CACNB4, CACYBP, CADM1, CALCA, CALD1, CALHM4, CALU, CAMK1G, CAMK2B, CAMSAP3, CAND1, CAPN3, CAPN6, CAPZA1, CARD11, CARD9, CARHSP1, CARMIL3, CARNMT1, CASK,
CASP3, CASP8, CASQ1, CASQ2, CASTOR3P, CAT, CAV1, CAV2, CBFB, CBLL2, CBLN1, CBR4, CBX7, CCDC120, CCDC13, CCDC157, CCDC170, CCDC183, CCDC186, CCDC26, CCDC3, CCDC38, CCDC50, CCDC57, CCDC60,
CCDC63, CCDC71L, CCDC90B, CCKAR, CCL1, CCL2, CCL27, CCN1, CCN2, CCN4, CCNA2, CCNB3, CCNE2, CCNL2, CCNT2, CCR1, CCT3, CCT7, CD163L1, CD180, CD1D, CD200R1, CD24, CD2AP, CD2BP2,
CD34, CD38, CD44, CD52, CDC123, CDC37L1, CDC42BPB, CDC42EP1, CDC42EP3, CDC42EP5, CDC42SE1, CDC6, CDC7, CDCA7, CDCA7L, CDH1, CDH13, CDH24, CDH6, CDK19, CDK2, CDK5R1, CDK5RAP2, CDKN1B, CDKN2A,
CEBPB, CEBPZ, CELF2, CELF3, CELSR2, CENPL, CEP120, CEP135, CEP15, CEP250, CEP83, CEP85, CEP85L, CERS5, CERS6, CES5A, CFAP100, CFAP95, CFH, CFP, CGNL1, CH25H, CHCHD3, CHCHD7, CHD9,
CHEK1, CHIC2, CHIT1, CHMP4B, CHMP7, CHP1, CHRNA4, CHRNB3, CHRNE, CHST5, CIAO2A, CIDEA, CIMIP2C, CISH, CITED2, CLCN2, CLCN3, CLCN4, CLCN5, CLDN1, CLDN14, CLDN20, CLDN4, CLIC5, CLIC6,
CLIP4, CLMB, CLN8, CLNK, CLOCK, CLRN1, CLTA, CLTC, CMAS, CMKLR2, CMSS1, CMTM7, CMYA5, CNBD1, CNN3, CNNM1, CNNM3, CNOT1, CNPPD1, CNST, CNTROB, COA4, COBL, COL12A1, COL1A2,
COL27A1, COL4A1, COL4A2, COL5A2, COL9A2, COLEC10, COLGALT2, COMMD10, COMMD3, COMMD9, COPG1, COPS5, COPS8, COQ9, CORO1C, CORT, COX16, COX20, COX4I1, COXFA4, CPA2, CPB2, CPD, CPEB2, CPEB4,
CPLX2, CPLX4, CPOX, CPSF3, CPSF4L, CPSF7, CPT1A, CRADD, CRAT, CREB1, CREB3, CREB3L1, CREBL2, CREM, CRH, CRIPTO, CRLF3, CRMP1, CRTAP, CRTC1, CRYBG1, CRYGC, CRYZ, CS, CSDE1,
CSMD2, CSNK1A1, CSNK2B, CSPP1, CSRNP1, CSRNP3, CST3, CST8, CSTF2, CSTF2T, CTC1, CTDP1, CTNNB1, CTNND1, CTNND2, CTPS1, CTSA, CTSC, CTTNBP2NL, CUEDC1, CUL1, CUL3, CUTC, CXCL11, CXCR4,
CXCR5, CXXC4, CXXC5, CYB5D1, CYBRD1, CYCS, CYP19A1, CYP2F1, CYP3A5, CYP4F8, CYP4V2, CYP4X1, CYS1, CYSLTR1, DAB2, DAB2IP, DACT1, DAD1, DAG1, DAPK3, DARS2, DAXX, DCAF1, DCAF6, DCBLD2,
DCC, DCP2, DCT, DCTD, DDAH1, DDB1, DDIT4L, DDX20, DDX28, DDX39A, DDX3X, DDX42, DDX51, DDX52, DEDD, DEFA5, DEFB1, DEFB118, DEK, DENND10P1, DENND2A, DENND2C, DENND4A, DESI2, DGCR8,
DGKB, DGUOK, DHRS13, DHRS3, DHRS9, DHX16, DHX32, DHX35, DIAPH1, DIDO1, DKK1, DLG3, DLL1, DLL3, DMBT1, DMD, DMRTA2, DMTF1, DMTN, DMXL1, DNAAF3, DNAAF9, DNAJA2, DNAJB14, DNAJB5,
DNAJB6, DNAJC10, DNAJC14, DNAJC16, DNAJC18, DNAJC30, DNASE1, DNER, DNMT3B, DOCK8, DOK2, DONSON, DPM1, DPP10, DPP4, DPPA3, DPPA4, DPPA5, DPY19L4, DPYS, DPYSL3, DRAM1, DRAM2, DRC8, DRG1,
DSE, DSTN, DTNB, DTWD1, DUS2, DUSP4, DUSP6, DUSP9, DYNC1H1, DYNLRB2, DYRK3, E2F1, EAF1, EAF2, EBF1, ECHDC1, ECHDC3, ECT2, EDA, EDA2R, EDDM3B, EDEM1, EDN1, EDNRB, EED,
EEF2K, EEIG1, EFCAB11, EFHD2, EFNA1, EFNA4, EFNB1, EFNB2, EGF, EGFL7, EGFL8, EGR2, EHBP1, EHD1, EIF1AX, EIF2AK3, EIF2S3, EIF3B, EIF4A2, EIF4ENIF1, EIF4G1, EIF5, EIF5A2, ELAC2, ELAVL2,
ELAVL4, ELF1, ELF3, ELK1, ELK4, ELL2, ELMO1, ELMOD1, ELMOD3, ELOB, ELOC, ELOVL1, ELOVL5, ELOVL6, ELP3, EMB, EML4, EMP3, ENAH, ENC1, ENDOD1, ENDOG, ENO1, ENOPH1, ENOX2,
ENPEP, ENPP2, ENPP3, ENPP5, ENTPD1, ENTPD3, ENTREP1, EPB41, EPB41L1, EPB41L3, EPB41L4A-AS1, EPB42, EPC1, EPC2, EPDR1, EPHA4, EPHB4, EPHB6, EPHX2, EPM2AIP1, EPOP, EPS8L3, ERAS, ERBIN, ERCC4,
ERG, ERLIN2, ERN2, ERO1B, ERP44, ESAM, ESM1, ESPL1, ESRRG, ESYT3, ETF1, ETNK1, ETS2, ETV1, ETV4, ETV5, EXOC1, EXOC5, EXOG, EXT1, EYA1, EZH2, EZR, F2RL1, F3,
FABP12, FABP4, FADS2, FADS6, FAHD1, FAM107B, FAM117B, FAM120AOS, FAM161B, FAM162A, FAM168A, FAM177A1, FAM227B, FAM234A, FAM234B, FAM24B, FAM43B, FAM53B, FAM81A, FANK1, FARS2, FAS, FASN, FASTK, FBL,
FBLIM1, FBP1, FBXL14, FBXL19, FBXL3, FBXL5, FBXO15, FBXO34, FBXO38, FBXO6, FBXW4, FBXW7, FCAMR, FCER1G, FCGR2A, FCHSD2, FCRL1, FCRLB, FEM1B, FEM1C, FERMT2, FERRY3, FFAR4, FGD3, FGD4,
FGF1, FGF10, FGF13, FGF17, FGF19, FGF3, FGF4, FGF7, FGF9, FGFBP1, FGFR1OP2, FGFR2, FGFR3, FGFR4, FGL1, FHAD1, FHIP1A, FIGNL1, FKBP1A, FKBP8, FLAD1, FLCN, FLJ35816, FLJ46365, FLRT3,
FMNL2, FN1, FNDC3B, FNDC5, FNIP1, FOLR1, FOSL2, FOXC1, FOXD1, FOXD2, FOXD3, FOXE1, FOXE3, FOXN2, FOXP2, FPGT, FRAT2, FRMD3, FRMD4B, FRMPD1, FRS2, FRYL, FRZB, FSCN1, FST,
FTSJ3, FUBP1, FUNDC1, FUT8, FYCO1, FYN, FYRD1, FZD10, G2E3, G6PC2, GAB2, GABRB1, GABRB3, GAD2, GADD45A, GADD45G, GALK2, GALNT1, GALNT11, GALNT18, GAN, GANC, GARIN2, GARNL3, GAS2,
GATA4, GATA6, GBF1, GBP5, GBX2, GCFC2, GCLM, GCNT1, GCNT2, GDAP2, GDF3, GDNF, GGCT, GGPS1, GHR, GIMAP1, GIPC2, GJA1, GJB3, GJC1, GLB1L, GLDN, GLG1, GLI3, GLRA2,
GLRA3, GLTP, GLUD1, GM2A, GMPR2, GNA13, GNA14, GNAT2, GNB5, GNG4, GNG5, GNG8, GNL3L, GNPNAT1, GNPTAB, GNRHR, GOLPH3, GON7, GORAB, GORASP2, GOT1L1, GP5, GPATCH4, GPC4, GPC6,
GPR146, GPR150, GPR183, GPR19, GPR21, GPR25, GPR3, GPR4, GPR63, GPRC5A, GPRC6A, GPX7, GRAP2, GRHL1, GRHL3, GRIA3, GRIK5, GRIN2D, GRM4, GRSF1, GSDME, GSE1, GSTA4, GSTM3, GSTM5,
GSX1, GSX2, GTF2A1, GTF2A1L, GTF2A2, GTF2H5, GTF2I, GTF3C3, GTF3C6, GTPBP2, GYPC, H1-3, H1-5, H2AC14, H2AC21, H2AC6, H2AC8, H2BC11, H2BC17, H2BC4, H2BC5, H3-3A, H3C10, H3C11, H3C12,
H3C6, H4C3, H4C6, HABP2, HACD3, HACD4, HACE1, HACL1, HADH, HADHA, HAPSTR1, HAUS7, HAUS8, HBE1, HCK, HDAC6, HDAC9, HDGFL1, HDGFL3, HDHD5, HDX, HECW1, HEPH, HES1, HES3,
HEXA, HEXA-AS1, HEXB, HEY1, HHEX, HHIP, HIP1, HIP1R, HIVEP1, HIVEP2, HIVEP3, HK2, HK3, HLA-DMB, HLA-DPA1, HLF, HLTF, HMBS, HMCES, HMG20A, HMGB2, HMGB3, HMGCR, HMGN5, HMGXB4,
HMOX1, HNF4G, HNRNPA0, HNRNPAB, HNRNPC, HNRNPD, HNRNPH3, HNRNPK, HNRNPL, HNRNPLL, HNRNPU, HNRNPUL1, HOMER2, HOXA1, HOXA13, HOXA3, HOXB13, HOXC12, HOXD9, HRG, HRH2, HROB, HS2ST1, HS3ST5, HS6ST1,
HS6ST2, HSD11B1, HSD17B10, HSD17B11, HSD17B14, HSD17B4, HSPA13, HSPB6, HSPBAP1, HSPE1, HTATSF1, HTR2A, HTR7, HTRA1, HTRA2, HTRA4, HYCC1, HYPK, ID2, ID3, ID4, IDH3B, IDI2-AS1, IDO1, IDO2,
IER2, IER5L, IFFO2, IFI27L2, IFITM3, IFNGR2, IFNK, IFT122, IFT27, IFT74, IGDCC3, IGDCC4, IGF2BP2, IGF2BP3, IGFBP2, IGFBP3, IGFBP6, IGFBP7, IGSF11, IGSF6, IGSF9, IHH, IKBKE, IL17B, IL17RA,
IL18RAP, IL19, IL1B, IL1RAPL1, IL20, IL22RA1, IL6, IL6ST, ILRUN, IMMP2L, INA, INHBA, INPP5B, INPP5F, INSIG2, INSRR, IP6K2, IPMK, IQGAP2, IRAG2, IRF2, IRF2BPL, IRGC, IRGM, IRX2,
IRX5, ISL1, ISLR2, IST1, ITGA3, ITGA5, ITGB1, ITM2B, ITPK1, ITPRIPL1, ITSN2, IVNS1ABP, JADE2, JAK2, JAKMIP1, JAM2, JARID2, JPH1, JPT1, KAT6A, KAT7, KBTBD3, KCNA3, KCNA7, KCNAB1,
KCNB1, KCNC1, KCND2, KCNE4, KCNH2, KCNH5, KCNH8, KCNIP4, KCNJ1, KCNJ3, KCNK13, KCNMB2, KCNMB3, KCNQ2, KCNQ5, KCTD12, KCTD9, KDELR2, KDM1B, KDM2B, KDM3B, KDM4A, KHDRBS1, KIAA0040, KIF13A,
KIF18A, KIF20A, KIF21A, KIF25, KIF26B, KIF2A, KIF2B, KIFC3, KIT, KLB, KLF11, KLF12, KLF15, KLF16, KLF2, KLF3, KLF5, KLF6, KLF9, KLHDC1, KLHDC10, KLHDC3, KLHL15, KLHL20, KLHL27,
KLK13, KLK15, KLRD1, KPTN, KRIT1, KRT13, KRT18, KRT23, KRT28, KRT84, KRTAP13-1, KRTAP13-3, KRTAP21-1, KTI12, KTN1, L3MBTL2, L3MBTL3, LACC1, LAMA1, LAMA2, LAMA4, LAMB1, LAMC1, LAP3, LARS1,
LATS2, LAYN, LCOR, LCP1, LDB1, LDHB, LEAP2, LEFTY1, LEFTY2, LEMD1, LEMD2, LENEP, LEP, LEPROT, LGALS3, LGALSL, LGI1, LGI4, LHFPL1, LHFPL2, LHFPL3, LHX6, LIM2, LIMS1, LIN28A,
LIN28B, LIN37, LINC00479, LINC02905, LIPG, LIPH, LITAF, LMBR1, LMO4, LMX1B, LNPEP, LOC613206, LONRF1, LOXL2, LPAR4, LPAR6, LPCAT1, LPCAT4, LPGAT1, LPIN1, LPP, LRIG1, LRIG3, LRP4, LRPAP1,
LRRC2, LRRC36, LRRC39, LRRC42, LRRC56, LRRC61, LRRFIP1, LRRIQ3, LRRIQ4, LRRN2, LRRTM2, LRRTM3, LSM3, LSM6, LSM8, LTA, LTA4H, LTAP1, LTO1, LUC7L, LURAP1L, LY6E, LY6G5B, LY75, LYPLA1,
LYRM1, LYSMD3, M6PR, MACC1, MACIR, MACO1, MACROH2A1, MAD2L1, MAD2L1BP, MAFA, MAFK, MAGEB3, MAGED1, MALSU1, MAP10, MAP2, MAP2K3, MAP2K4, MAP2K6, MAP3K1, MAP3K12, MAP3K13, MAP3K2, MAP3K20, MAP3K3,
MAP3K5, MAP3K6, MAP3K7, MAP3K7CL, MAP4K4, MAP4K5, MAP6D1, MAP7, MAPK1, MAPK14, MAPK1IP1L, MAPK6, MAPK8, MAPK8IP1, MAPKAPK2, MAPKAPK5-AS1, MAPKBP1, MAPRE2, MAPT, MARK1, MASP1, MASTL, MAVS, MAX, MB21D2,
MBNL1, MBNL3, MBTPS2, MC2R, MC5R, MCAM, MCF2L, MCHR1, MCL1, MCM10, MDGA1, MDH1, MDM4, ME2, MECOM, MECR, MED12, MED13L, MED19, MED6, MEF2A, MEF2C, MEGF10, MEIS1, MELTF,
METTL15, METTL21A, METTL21C, METTL9, MEX3B, MEX3C, MFAP3L, MFF, MGAT3, MGAT4C, MGLL, MGST3, MIA2, MICU1, MINPP1, MIS18BP1, MITF, MKLN1, MLH1, MLIP, MLLT6, MMAA, MME, MMP1, MMP13,
MMP2, MN1, MNAT1, MOAP1, MOB3C, MOB4, MOBP, MOG, MORC1, MORF4L1, MOV10, MPHOSPH8, MPPED2, MPZL2, MRE11, MREG, MRO, MRPL13, MRPL15, MRPL30, MRPL32, MRPL45, MRPL47, MRPL50, MRPS14,
MRPS17, MRPS31, MS4A14, MSANTD3, MSANTD4, MSGN1, MSH4, MSH5, MSH6, MSL3, MSMO1, MSRA, MSX1, MSX2, MTA3, MTBP, MTCL3, MTERF4, MTF2, MTFR1, MTFR2, MTMR11, MTNR1A, MTPN, MTREX,
MTSS1, MTTP, MTUS1, MTX1, MTX2, MUC6, MVB12B, MXI1, MYBL1, MYBL2, MYCBP, MYCN, MYF5, MYH7, MYL1, MYLK, MYO18A, MYO3B, MYO6, MYO9A, MYOC, MYOZ2, MYRIP, N4BP1, N4BP2,
NABP1, NADK, NAIF1, NBEA, NBR1, NCAPH, NCDN, NCEH1, NCF2, NCK2, NCKAP1, NCKAP1L, NCOA3, NCOA4, NDC1, NDE1, NDFIP1, NDP, NDRG2, NDUFA13, NDUFA5, NDUFB5, NDUFB6, NDUFV2, NECAP1,
NECTIN1, NEFL, NEK10, NEK4, NEK7, NEK9, NELL2, NEMF, NEO1, NEURL1B, NEUROD1, NEXN, NF1, NFATC2, NFATC2IP, NFATC3, NFE2L2, NFIA, NFIB, NFKBIA, NFX1, NFYA, NGLY1, NHEJ1, NHERF4,
NHLH1, NIBAN2, NID1, NID2, NIN, NISCH, NIT2, NKAIN3, NKAIN4, NKAP, NKG7, NKX2-1, NKX2-8, NKX6-2, NLRP11, NMBR, NMD3, NMT2, NOC2L, NOCT, NODAL, NOLC1, NOP14, NOP2, NOSTRIN,
NOTCH2, NPAS2, NPAT, NPEPPS, NPHP3, NPHS2, NPPB, NPTX2, NPTXR, NQO1, NQO2, NR0B1, NR1I2, NR3C1, NR4A3, NR5A2, NRAP, NRAS, NREP, NRF1, NRG1, NRIP1, NRSN1, NRXN2, NSDHL,
NSMAF, NSUN2, NSUN4, NTM, NTN3, NTN4, NUAK1, NUAK2, NUB1, NUDT19, NUDT2, NUDT3, NUDT4, NUFIP2, NUP205, NUP214, NXPE1, NXPE3, NXPH3, OCIAD1, OFCC1, OGT, OIT3, OLA1, OLFM1,
OLFM3, OLFML1, OPA3, OR10AD1, OR10G2, OR10Q1, OR11L1, OR13H1, OR1B1, OR1J4, OR1K1, OR2AE1, OR2AG1, OR2F1, OR2H2, OR2L13, OR2L8, OR2Z1, OR4K13, OR4K2, OR51D1, OR51E1, OR51F2, OR51G2, OR51M1,
OR5F1, OR6C4, OR7D4, OR8B12, OR8B8, OR8D2, OR8D4, OR8H1, ORC2, ORC6, ORM1, ORMDL2, ORMDL3, OSBPL6, OSBPL9, OSR2, OSTF1, OTUD5, OTUD7B, OVGP1, OVOL2, OXR1, P2RY1, P4HA1, P4HA2,
PADI1, PADI6, PAGE1, PAICS, PAK1IP1, PAM, PAMR1, PANK3, PAQR3, PARD3, PARD6B, PARP12, PARP14, PARP16, PARVB, PATE1, PAWR, PAX3, PAX4, PAX6, PAX7, PBDC1, PBLD, PBX1, PCBD2,
PCBP4, PCDHAC2, PCDHB16, PCDHGA2, PCDHGA6, PCDHGC5, PCK1, PCM1, PCMT1, PCMTD2, PCNX1, PCNX2, PCSK6, PCYT1B, PDAP1, PDCD1LG2, PDCD4, PDCD6, PDCD7, PDE1A, PDE1B, PDE3B, PDE4A, PDE4B, PDE4DIP,
PDE6C, PDE8A, PDGFA, PDGFC, PDGFRA, PDIA5, PDIK1L, PDK1, PDLIM1, PDLIM2, PDLIM5, PDPN, PDSS1, PDX1, PDZRN3, PEF1, PELO, PER2, PER3, PEX1, PEX11B, PF4V1, PFKFB3, PGAP6, PGC,
PGGHG, PGK1, PGK2, PGM1, PHB1, PHC1, PHF13, PHF20L1, PHF23, PHF5A, PHF7, PHLDB1, PHLDB2, PHTF2, PHYHIP, PIGA, PIGR, PIK3CB, PIM1, PIM2, PINX1, PIP4K2A, PIP4P2, PIP5K1B, PIPOX,
PITRM1, PITX2, PKD1L1, PKD1L2, PKD2, PKIA, PKIB, PKM, PKN1, PKN2, PLA2G10, PLA2G12B, PLA2G4A, PLA2G7, PLAGL1, PLAGL2, PLAT, PLAUR, PLBD2, PLCG1, PLCG2, PLCXD2, PLEKHA2, PLEKHA6, PLEKHA8,
PLEKHB1, PLEKHF1, PLEKHG3, PLEKHG5, PLET1, PLGRKT, PLIN3, PLK2, PLLP, PLN, PLPP3, PLSCR1, PLSCR4, PLXDC1, PM20D2, PMM2, PMPCB, PNISR, PNMA1, PNMA2, PNPLA3, PNRC1, PNRC2, PODXL, POFUT1,
POLG, POLH, POLK, POLQ, POLR1C, POLR1F, POLR2D, POLR2H, POLR2M, POLR3E, POM121, POMP, PORCN, POU2F1, POU2F3, POU4F1, POU5F1, PP2D1, PPA2, PPFIBP2, PPHLN1, PPIB, PPM1A, PPM1D, PPM1L,
PPP1R10, PPP1R15B, PPP1R16B, PPP1R2, PPP1R9A, PPP2CB, PPP2R2D, PPP2R5C, PPP3CB, PRAG1, PRDM1, PRDM8, PRDX1, PRDX6, PRELP, PREX1, PRG1, PRIM2, PRKAG2, PRKCB, PRKCE, PRKCI, PRKCQ, PRKD3, PRKG1,
PRL, PRMT8, PRND, PROK2, PROS1, PROX1, PRPF3, PRPH2, PRPS1, PRPS1L1, PRPS2, PRR13, PRR7, PRRC1, PRRG4, PRSS12, PRSS23, PRSS30P, PRSS8, PRXL2A, PSD3, PSD4, PSEN1, PSIP1, PSMA1,
PSMA2, PSMA5, PSMA6, PSMD5, PSMG1, PSORS1C1, PTBP1, PTBP3, PTCH1, PTCH2, PTEN, PTGES3, PTGFR, PTGR3, PTGS2, PTH1R, PTH2R, PTK6, PTP4A1, PTP4A2, PTPA, PTPDC1, PTPN12, PTPN14, PTPN4,
PTPRA, PTPRB, PTPRE, PTPRR, PTTG1, PUM1, PURA, PURG, PWWP2B, PYCR2, QARS, QRFP, QSOX2, RAB11FIP1, RAB11FIP5, RAB17, RAB21, RAB30, RAB37, RAB38, RAB3C, RAB3IL1, RAB40A, RAB4A, RAB5A,
RAB7A, RAB8A, RAB8B, RABEP1, RABGAP1, RABGEF1, RABGGTB, RABIF, RACK1, RAD23B, RAD52, RAD54L, RADIL, RAF1, RAI14, RALGAPA2, RALGPS2, RAMAC, RAN, RANBP9, RAP1A, RAP1B, RAP1GDS1, RAP2B, RAPGEF1,
RARB, RASIP1, RASSF5, RAX, RBBP5, RBBP6, RBBP7, RBCK1, RBM14, RBM48, RBM7, RBMS1, RBMS2, RBMS3, RBMX, RBMY1A1, RBMY1E, RBMY1F, RBMY1J, RBPJ, RBPMS, RBSN, RCAN1, RCBTB1, RCL1,
RCN1, RCOR1, RD3, RDM1, RDX, REEP1, REEP3, REL, RELB, RELT, REP15, RERG, RESP18, RET, RETREG1, REV1, REV3L, RFK, RFX3, RFX4, RFXAP, RGL1, RGMA, RGMB, RGN,
RGS10, RGS16, RGS19, RGS2, RGS20, RGS3, RGS4, RGS7BP, RGS8, RHBDD2, RHCE, RHEB, RHOB, RHOBTB3, RHOF, RHOQ, RHOU, RIF1, RIGI, RIOK2, RIOX1, RIPK2, RLIM, RNASE13, RNASE4,
RNASE6, RNASEH2B, RNASET2, RND2, RNF112, RNF121, RNF125, RNF126, RNF13, RNF139, RNF145, RNF146, RNF149, RNF170, RNF19A, RNF213, RNF24, RNF38, RNF39, RNF43, RNF6, RNPC3, ROBO2, ROR1, RORA,
RORC, RPF1, RPIA, RPL23, RPL26, RPL27, RPL28, RPL31, RPL36A, RPL41, RPS11, RPS15A, RPS16, RPS19, RPS20, RPS23, RPS27A, RPS5, RPS6KA6, RPS8, RPS9, RPSA, RREB1, RRM1, RRN3,
RSPH4A, RSPH9, RSPO1, RSPO4, RTKN2, RTN1, RTN3, RTTN, RUFY3, RUNX1, RUNX2, RWDD3, RXRB, RXRG, RYBP, S100A1, S100A10, S100A14, S100A5, S100G, SACS, SALL1, SALL2, SALL3, SALL4,
SAMD15, SAMM50, SAP30BP, SAPCD1, SARNP, SARS1, SASH1, SAT1, SATB1, SATB2, SBSPON, SCAF11, SCCPDH, SCGB3A1, SCGN, SCHIP1, SCN2B, SCN7A, SCP2D1, SCRN2, SCUBE3, SDAD1, SDC4, SDHB, SDR16C5,
SDR39U1, SEC14L1, SEC24B, SEC24D, SEC62, SECISBP2, SECTM1, SELENOI, SELENOK, SELL, SEMA4F, SEMA4G, SEMA6A, SEPHS1, SERBP1, SERINC5, SERPINB7, SERPIND1, SERPING1, SERPINH1, SERTAD3, SERTAD4, SESN2, SESN3, SETD5,
SETX, SEZ6, SF3B4, SFRP1, SFRP4, SFT2D2, SFTPD, SFXN1, SGMS1, SGO2, SH2B3, SH2D4B, SH3BGRL2, SH3BP4, SH3GLB2, SH3KBP1, SH3PXD2B, SHCBP1L, SHE, SHISA2, SHISA3, SHOC2, SHPRH, SIAH2, SIK2,
SIL1, SIN3A, SINHCAF, SIRPA, SIRPB2, SIRPD, SIX1, SIX2, SKAP2, SKP2, SLAMF9, SLBP, SLC12A2, SLC12A6, SLC12A7, SLC12A8, SLC13A3, SLC15A5, SLC16A12, SLC16A14, SLC16A6, SLC17A9, SLC19A3, SLC20A1, SLC23A1,
SLC23A2, SLC23A3, SLC24A3, SLC24A4, SLC25A17, SLC25A18, SLC25A25, SLC25A33, SLC25A36, SLC25A37, SLC25A40, SLC26A2, SLC27A2, SLC29A1, SLC29A3, SLC2A1, SLC2A13, SLC2A3, SLC2A8, SLC30A3, SLC31A1, SLC31A2, SLC32A1, SLC33A1, SLC34A2,
SLC35A1, SLC35B1, SLC35C1, SLC36A4, SLC38A2, SLC39A1, SLC39A10, SLC39A14, SLC39A7, SLC39A8, SLC41A3, SLC43A2, SLC43A3, SLC44A1, SLC44A3, SLC46A3, SLC49A4, SLC5A1, SLC5A11, SLC66A2, SLC6A13, SLC6A15, SLC6A6, SLC6A7, SLC7A2,
SLC7A3, SLC7A5, SLC7A6, SLC7A7, SLC8A3, SLCO4C1, SLCO5A1, SLIT2, SLITRK4, SLN, SLU7, SLX4IP, SMAD5, SMAD7, SMAD9, SMARCA2, SMARCD1, SMC1B, SMC3, SMC4, SMG1, SMIM14, SMOC1, SMS, SNCAIP,
SNRNP48, SNRNP70, SNRPC, SNRPD3, SNRPN, SNURF, SNX13, SNX16, SNX18, SNX2, SNX30, SOAT1, SOCS2, SOCS3, SORBS1, SORBS2, SORBS3, SOWAHB, SOX11, SOX12, SOX17, SOX2, SOX4, SOX5, SOX7,
SP1, SP3, SP9, SPA17, SPAG9, SPART, SPATA20, SPATA6L, SPATC1, SPHK2, SPIC, SPINK1, SPIRE2, SPNS1, SPOCK1, SPON2, SPOP, SPP1, SPRED1, SPRED2, SPRR4, SPRY1, SPRY2, SPSB1, SPSB2,
SPTBN1, SRBD1, SRC, SREBF1, SRGAP3, SRPK1, SRRT, SRSF6, SRXN1, SSBP3, SSR1, SSTR4, ST20-AS1, ST8SIA1, ST8SIA4, STAG1, STARD13, STARD4, STAT3, STAT4, STAU2, STIL, STIM1, STK17A, STK17B,
STK3, STK35, STK38, STK38L, STK39, STMN1, STMN2, STOML2, STRA6, STRAP, STRIP1, STRIP2, STRN3, STX3, STX5, STX7, STXBP6, STYK1, SUCLG2, SUCO, SULF1, SULF2, SULT1E1, SUMO3, SUN1,
SUPT4H1, SUPT7L, SUSD3, SUV39H1, SWAP70, SYNCRIP, SYNE3, SYNJ2, SYNPO, SYPL2, SYS1, SYTL2, TAC4, TACC1, TACR1, TAF5L, TAF7, TAGLN2, TAGLN3, TAL1, TANC1, TANK, TARS1, TARS2, TARS3,
TAS2R38, TAS2R60, TATDN2, TBC1D1, TBC1D10B, TBC1D12, TBC1D13, TBC1D15, TBC1D22A, TBC1D9, TBCC, TBL1X, TBL1XR1, TBR1, TBX19, TBX3, TBX4, TBXAS1, TCEA1, TCEA3, TCEAL8, TCERG1L, TCF15, TCF21, TCF3,
TCL1A, TDH, TDRD3, TEK, TEKT2, TENM1, TENT5A, TESC, TEX2, TEX264, TEX55, TFAP2C, TFB1M, TFE3, TFPI, TGDS, TGM6, THADA, THAP2, THBD, THBS2, THBS3, THUMPD2, TICRR, TIE1,
TIFA, TIGAR, TIMD4, TIMELESS, TIMP3, TIMP4, TLCD5, TLE1, TLN1, TLNRD1, TLR2, TLR4, TM2D1, TM2D2, TM4SF1, TMC4, TMC7, TMCO1, TMED5, TMEM117, TMEM131L, TMEM140, TMEM144, TMEM14A, TMEM158,
TMEM168, TMEM176A, TMEM184C, TMEM201, TMEM218, TMEM222, TMEM229A, TMEM245, TMEM266, TMEM33, TMEM35A, TMEM37, TMEM64, TMEM65, TMEM69, TMEM71, TMEM86B, TMEM87A, TMEM9, TMOD1, TMPRSS11D, TMPRSS4, TMTC4, TNF, TNFAIP3,
TNFAIP8, TNFRSF10D, TNFRSF1B, TNFRSF21, TNFSF4, TNKS, TNNI3K, TNPO1, TNPO2, TNPO3, TNRC18, TNS2, TOB1, TOMM40, TOP1, TOP2A, TOP2B, TOPORS, TOR1AIP2, TOX4, TP53, TP53BP1, TPD52, TPO, TPP2,
TPPP2, TRAM2, TRAPPC12, TRAPPC13, TREM1, TRH, TRIB1, TRIM25, TRIM28, TRIM31, TRIM33, TRIM34, TRIM36, TRIM39, TRIM44, TRIM52, TRIM7, TRIM8, TRMO, TRMT10A, TRO, TSC22D1, TSC22D3, TSEN15, TSN,
TSPAN15, TSPAN8, TSPAN9, TSPO2, TSPYL1, TSSK6, TTC34, TTC39B, TTC5, TTI2, TTK, TTLL5, TTLL7, TTR, TUBB2B, TXLNG, TXNDC17, TXNDC5, TXNL4B, TYW3, UAP1, UBALD2, UBAP2, UBB, UBC,
UBE2D1, UBE2D3, UBE2E3, UBE2F, UBE2H, UBE2J1, UBE2K, UBE2O, UBE2U, UBE3A, UBE3C, UBL3, UBP1, UBR7, UBTF, UCK2, UCP2, UGT2B10, UGT2B7, UHRF1, UHRF2, UIMC1, UNC50, UNC5B, UOX,
UPK1B, UPP1, UPP2, UQCRFS1, USO1, USP12, USP13, USP29, USP3, USP44, USP49, USP5, USP53, USP9X, UTF1, UTP14C, UTP15, UTP18, UTRN, VAMP4, VAMP8, VANGL1, VAPB, VAT1, VCAN,
VCPIP1, VDAC1, VEGFB, VEGFC, VEPH1, VGLL1, VGLL2, VIM, VIT, VKORC1L1, VMA22, VNN3P, VPS13B, VPS16, VPS26C, VPS41, VPS45, VPS4B, VSIR, VSTM5, VTA1, VWA2, VWA5A, WARS1, WASL,
WBP1L, WBP4, WDR26, WDR3, WDR41, WDR45, WDR5, WDR55, WDR74, WDR83, WDR83OS, WDR89, WEE1, WFDC12, WHAMM, WHRN, WIPF1, WIPF2, WIPI2, WNK1, WNT16, WNT4, WNT8A, WRNIP1, WSB2,
WWC2, XPNPEP1, XPO5, XRN2, XXYLT1, YAF2, YAP1, YEATS2, YLPM1, YRDC, YTHDF2, YTHDF3, YWHAG, YWHAH, YWHAQ, ZBTB1, ZBTB14, ZBTB16, ZBTB18, ZBTB33, ZBTB37, ZBTB38, ZBTB39, ZBTB46, ZC3H10,
ZC3H11A, ZC3H12A, ZC3H12B, ZC3H14, ZC3H15, ZC3H7A, ZC3HAV1, ZC3HAV1L, ZCCHC14, ZCCHC7, ZCRB1, ZDHHC15, ZEB2, ZFAND1, ZFAND2B, ZFAND5, ZFHX3, ZFHX4, ZFP36L1, ZFP36L2, ZFP42, ZFP57, ZFP62, ZFP64, ZFP69B,
ZFX, ZKSCAN5, ZKSCAN8, ZMIZ1, ZMYM1, ZMYM6, ZMYND11, ZMYND8, ZNF140, ZNF143, ZNF148, ZNF182, ZNF184, ZNF189, ZNF19, ZNF219, ZNF24, ZNF282, ZNF300, ZNF326, ZNF329, ZNF334, ZNF343, ZNF366, ZNF385D,
ZNF398, ZNF428, ZNF432, ZNF436, ZNF451, ZNF454, ZNF471, ZNF512, ZNF551, ZNF563, ZNF565, ZNF577, ZNF585A, ZNF607, ZNF665, ZNF670, ZNF678, ZNF691, ZNF697, ZNF7, ZNF704, ZNF706, ZP2, ZSCAN10, ZSCAN20,
ZSWIM3, ZSWIM5, ZWINT, ZYX, ZZZ3
